Transcription factor: PURB (purine rich element binding protein B)
Species: Homo sapiens
Database: DoRothEA, low-confidence levels D and E
Confidence scale: A (highest, curated) to E (lowest, predicted from motifs or co-expression)

Confidence E, positive mode of regulation (452):
LARP4, PUM2, ZNF12, HIPK1, SDE2, RPRD1A, CUL1, MIER3, ZNF654, ZC3H7A, NUP58, CEP104, ZNF24, ZNF286A, TRIM44, RLIM, UBE4A, FBXO28, DICER1, FAM199X, VHL, SART3, LEMD3, SEC63, RYK,
SENP2, PAFAH1B2, OTULIN, UBE2W, SETX, DCAF17, ZFC3H1, ZZZ3, TLK2, PCNX4, PAK2, KCTD20, CBL, TMEM170A, MTF1, KIAA1586, DCP2, MOB1A, C18orf32, CSNK2A2, ZNF8, C5orf24, CAMSAP2, MARCHF7, PRPF40A,
ZNF354A, EXOSC3, LARS1, ZNF280C, MIER1, PM20D2, USP47, SBNO1, SIKE1, SSH1, XPO4, MAN1A2, DLG1, TARDBP, AP1G1, PCGF5, TAF7, RBBP6, DNAJC27, TRMT13, CSNK1G1, DCAF10, CGGBP1, NUS1, SLK,
BBIP1, HNRNPD, ARFGEF1, TXLNG, NUDT5, UPF2, EP400, PDS5A, YY1, USP12, NAA30, ARK2N, EIF4ENIF1, CUL5, SNIP1, LIN7C, OTUD4, ZFR, CDK12, PAXIP1, GDAP2, SCAF11, ZNF507, SRSF1, CCAR1,
ZBTB35, FAM241A, RANBP2, DNAJC21, SCYL2, SMAD5, GAPVD1, FAM133B, PCID2, PURA, GPALPP1, IDS, UBR1, STAU1, LBR, RALGAPB, KBTBD2, NMT1, ARL14EP, CEP63, API5, ARB2A, STRN, RLIG1, TOPORS,
UBXN4, SOCS4, AFTPH, WDR26, MIB1, MKRN2, C21orf91, AFF4, BLVRB, ZBTB41, C1orf52, EIF5B, ATRX, PPHLN1, DENND4A, RNF138, PLEKHA1, HNRNPA3, NOM1, RC3H1, ZNF81, DDX50, BRD10, OXSR1, HAPSTR1,
METTL14, PCF11, BTBD7, GSK3B, OSBPL8, KLHL36, TIAL1, UBR5, PTAR1, CAPN7, NUFIP2, ARIH2, ANKRD50, MECP2, PCM1, DDX6, ZBTB26, ITSN2, NCOA3, KRAS, CREB1, PRP4K, PAPOLA, REST, KANSL1L,
KLHL20, PRPF38A, SMAD2, RTF1, NCBP1, G3BP1, ZBTB43, ZNF562, ZBTB2, ZNF649, UBE2D3, ANKRD12, EDEM3, PRDM2, PLEKHA3, YOD1, ZBTB5, ZNF292, NOL8, MTRF1L, FNTA, ICE1, MAPKAPK5, SMIM13, NKAPD1,
SMC5, PITPNB, CDK13, DNAJA2, ARHGAP5, DNM1L, HERC4, RUFY2, RC3H2, ADO, BRAF, PBRM1, SETD2, NAA25, SMARCC1, SLC71A1, FUBP3, AP4E1, PHF10, KIF1B, POGK, UBQLN2, OTUD3, RBSN, LRCH3,
ZC3H11A, PHIP, NAPG, MCPH1, DESI2, PPP1R15B, UHMK1, HAUS6, YTHDF1, ZNF146, UBP1, NEMF, FAM13B, FOXJ3, CELF1, ZNF655, PPIG, NIPBL, PPP4R2, SLC30A7, LSM11, NCBP2, ZNF397, NAP1L1, GMEB1,
XPR1, ATP11C, SOCS5, TRNT1, SMG1, IPO7, NUP54, USP42, RAB11FIP2, ARPP19, ZCCHC2, PAFAH1B1, CNOT6, HSPA13, BDP1, ZC3H12C, RANBP6, NSD3, MOSMO, MAPK1IP1L, KPNA1, USP38, ITCH, TRIM52, TEX10,
ZNF260, ABI2, YTHDC1, FEM1B, PKNOX1, RPS6KB1, KRR1, MAPK3, RABEP1, SRSF10, TERF2, TUBGCP4, ARIH1, ATG12, FUBP1, GATC, SPCS3, AGO2, VPS37A, OTUD6B, CHD1, MSANTD4, ZNF207, NAA50, RNF169,
UBXN7, MAP3K7, UBE2K, SMAD4, SOCS7, ZNF776, UBE3A, ZNF518B, RIF1, ICE2, PRRC2C, IRGQ, ZNF614, TASOR, MSL2, SUDS3, DCP1A, ZNF568, SENP5, ZNF317, PHF20L1, BAG5, LATS1, RNF111, GPATCH2L,
PPP4R3B, HYCC1, MTMR9, TOP1, HOOK3, USP8, KPNA4, TAOK1, DNAJB6, ZNF264, HSPA14, PANK3, IKZF5, PPP6R3, KLHL15, THOC2, FYTTD1, CNOT7, RBM27, CCP110, ANKRD17, DDX19A, URI1, DYRK1A, SCAF4,
FBXO11, CYB5R3, PRKRA, VMA21, MAML1, BCLAF1, RAPGEF6, DNAJB14, ZNF121, RAB22A, PPP4R3A, AMMECR1L, EXOC5, ZBTB11, TSLIG2, ZNF398, MED21, RPRD1B, TGFBR1, ESCO1, KIF5B, ZDHHC17, METTL16, AEBP2, SUZ12,
WAPL, WAC, COPS2, MAP4K5, ASH1L, CWC22, ZBTB34, TMEM183A, ZNF800, AGO3, SYNCRIP, CPSF6, ZNF281, VCPIP1, ZFP91, SMCHD1, KPNA3, CTDSPL2, USP45, LCOR, PAWR, INO80D, FBXO30, BLOC1S6, SPOPL,
GCNT4, ZNF721, USP7, NIPA1, QSER1, ELOA, TP53BP1, TBPL1, EXOC8, VKORC1L1, CLOCK, STAT5B, CCNT1, DNAL1, TTBK2, KPNA6, CRK, SMG7, CBFB, ZNF197, MED17, TBC1D23, CDK17, TRAF6, SMNDC1,
MED13, AVL9, MED28, SET, SACS, FGFR1OP2, TASOR2, RO60, TSC22D2, TAF3, GAN, MAK16, ELK4, HNRNPH3, NPAT, BBX, ZNF791, BMI1, VEZF1, BICD2, MGA, EMSY, ZNF37A, TDG, MEX3C,
ZNF143, UBXN2B
